Organism: Caenorhabditis elegans
Source: WormEnrichr library Anatomic Associations WormBase 2018
Set type: genes associated with an anatomical structure

Genes (70):
acr-23, alr-1, ani-1, C03A3.3, cam-1, cct-2, cct-4, ceh-14, chdp-1, cysl-1, dop-1, eat-4, egl-21, egl-46, elp-1, flp-20, flp-4, gab-1, goa-1, gpa-16, inx-7, let-7, lgc-37, lgc-55, lin-14,
lin-4, lin-41, mab-21, madd-2, max-2, mec-10, mec-17, mec-19, mec-2, mec-3, mec-4, mec-6, mec-7, mec-8, mfb-1, mig-10, mir-241, mir-84, mpz-1, mtd-1, nck-1, nlp-69, nssp-76, pat-2, pat-4,
pat-6, pdfr-1, pig-1, ptl-1, rhgf-2, rpm-1, sax-7, scc-1, sdn-1, spas-1, srj-45, tba-1, tiam-1, unc-2, unc-32, unc-36, unc-40, unc-69, unc-9, zyg-8

Gene set: AVM(WBbt:0003832)
